Gene set: Short QT syndrome
Species: Homo sapiens
Database: Enrichr library Jensen DISEASES
Set type: genes associated with a disease
Resource: http://diseases.jensenlab.org/

Genes (11):
- CACNA1C (calcium voltage-gated channel subunit alpha1 C)
- CACNA2D1 (calcium voltage-gated channel auxiliary subunit alpha2delta 1)
- CACNB2 (calcium voltage-gated channel auxiliary subunit beta 2)
- KCNE1 (potassium voltage-gated channel subfamily E regulatory subunit 1)
- KCNE2 (potassium voltage-gated channel subfamily E regulatory subunit 2)
- KCNH2 (potassium voltage-gated channel subfamily H member 2)
- KCNQ1 (potassium voltage-gated channel subfamily Q member 1)
- RPS5 (ribosomal protein S5)
- SCN3B (sodium voltage-gated channel beta subunit 3)
- SCN5A (sodium voltage-gated channel alpha subunit 5)
- TRDN (triadin)
